Gene set: TG(24:1(15Z)/24:1(15Z)/20:2n6)
Species: Homo sapiens
Database: Harmonizome dataset HMDB Metabolites of Enzymes
Link: http://www.hmdb.ca/metabolites/HMDB52144
Set type: metabolite
Association: protein-metabolite associations by manual literature curation
Measurement: association by literature curation

Genes (34):
APOA1 APOA4 APOA5 APOB APOC3 APOE CD36 CEL CES1 CETP CPT1A CPT1B CPT2 DGAT1 DGAT2 LIPA LIPC LIPE LIPF LIPG LPL MGLL MOGAT1 MOGAT2 MOGAT3
MTTP P4HB PLB1 PNLIP PNLIPRP1 PNLIPRP2 PNPLA3 PNPLA4 SLC27A1
